Gene list: Regulation of Potassium Ion Transmembrane Transport (GO:1901379)
Species: Homo sapiens
Database: Enrichr library GO Biological Process 2026
Set type: genes annotated to a Gene Ontology biological process
Resource: http://www.geneontology.org/

Genes (39):
- AKAP6 (A-kinase anchoring protein 6)
- AKAP7 (A-kinase anchoring protein 7)
- AMIGO1 (adhesion molecule with Ig like domain 1)
- BIN1 (bridging integrator 1)
- CACNA1D (calcium voltage-gated channel subunit alpha1 D)
- CAV1 (caveolin 1)
- CAV3 (caveolin 3)
- CD63 (CD63 molecule)
- DLG1 (discs large MAGUK scaffold protein 1)
- DPP10 (dipeptidyl peptidase like 10)
- DPP6 (dipeptidyl peptidase like 6)
- FHL1 (four and a half LIM domains 1)
- FLNA (filamin A)
- GNB2 (G protein subunit beta 2)
- KCNAB1 (potassium voltage-gated channel subfamily A regulatory beta subunit 1)
- KCNAB2 (potassium voltage-gated channel subfamily A regulatory beta subunit 2)
- KCNAB3 (potassium voltage-gated channel subfamily A regulatory beta subunit 3)
- KCNE1 (potassium voltage-gated channel subfamily E regulatory subunit 1)
- KCNE2 (potassium voltage-gated channel subfamily E regulatory subunit 2)
- KCNE5 (potassium voltage-gated channel subfamily E regulatory subunit 5)
- KCNG1 (potassium voltage-gated channel modifier subfamily G member 1)
- KCNG3 (potassium voltage-gated channel modifier subfamily G member 3)
- KCNG4 (potassium voltage-gated channel modifier subfamily G member 4)
- KCNH2 (potassium voltage-gated channel subfamily H member 2)
- KCNIP1 (potassium voltage-gated channel interacting protein 1)
- KCNIP2 (potassium voltage-gated channel interacting protein 2)
- KCNIP3 (potassium voltage-gated channel interacting protein 3)
- KCNIP4 (potassium voltage-gated channel interacting protein 4)
- KCNN2 (potassium calcium-activated channel subfamily N member 2)
- KCNN4 (potassium calcium-activated channel subfamily N member 4)
- KCNQ1 (potassium voltage-gated channel subfamily Q member 1)
- KCNS1 (potassium voltage-gated channel modifier subfamily S member 1)
- KCNS2 (potassium voltage-gated channel modifier subfamily S member 2)
- KCNS3 (potassium voltage-gated channel modifier subfamily S member 3)
- NEDD4L (NEDD4 like E3 ubiquitin protein ligase)
- NOS1AP (nitric oxide synthase 1 adaptor protein)
- OXSR1 (oxidative stress responsive kinase 1)
- STK39 (serine/threonine kinase 39)
- YWHAE (tyrosine 3-monooxygenase/tryptophan 5-monooxygenase activation protein epsilon)
